mmu-miR-221-3p (part 2 of 2)
Mus musculus, DIANA-TarBase v9

Targets supported by HITS-CLIP, continued:
Slc25a4, Ttpa, Fnip1, Slmap, Mdfic, Fitm1, Cyp7b1, Spop, Csrp3, Rnf145, Ikbip, Plekha3, Cse1l, Poc1a, H1f0, Cdc25b, Edc4, Fdft1, Srgap3, Gas2l3, Thbd, Nhs, Zmat3, Kcnc1, Rheb,
Cep162, Pygb, Rbp4, Ubxn7, Fos, H13, Rgs2, Cat, Stip1, Olfml2a, Cndp2, Isca1, Lpar4, Xylt1, Panx1, Sf3b6, Enah, Smad2, Dcbld1, Arhgap21, Inf2, Hspa9, P2ry1, Vps13b, Zfp458,
Chmp4b, Igf2bp1, Jak2, Jrkl, Dgkh, Glul, Fgd6, Itga6, Phf21a, Sec14l2, Tmem161b, Lonp2, Incenp, Smc5, Dhx40, Abcc1, Runx2, Pgp, Cpeb2, Serbp1, Sdhb, Maff, Park7, Xrn2, Stk17b,
Tm9sf2, Ttc39b, Zbtb43, Mapk8ip1, Pah, Ube2a, Rnf216, Eloa, Itgb5, Clcn3, Npepl1, Acp2, Tspan4, Emp1, Itsn2, Zc3hc1, Nck2, Tes, Lrrc8a, Zfp961, Col23a1, Rnf144b, Bltp1, Plekhf2, Ypel2,
Slc36a4, Aldh16a1, Arid4a, Serpinb1a, Cdc42bpb, BC005537, Fbn1, Phf20l1, Tmod2, Hsp90b1, B4galt5, Nos1ap, Sox11, Ipo4, Trappc4, Pot1a, Wdr89, Rogdi, Rab14, Tet1, Bicra, Dmd, Rce1, Mtx2, Brd4,
Col4a1, Scn2a, Lifr, Lgals3, Zfp280b, Zdhhc16, Tspan12, Atp6v0d1, Fasn, Id2, Rassf2, Sec24d, Pcm1, Prkg2, Bmp2k, Amn1, Wrn, Pja2, Atad2b, Slc29a1, Gramd2b, Zdhhc8, Crebbp, Trim23, Cenpa,
Taf3, C1rl, Tomm6, Ptprg, Mapk9, Sf3b3, Ralb, Ppip5k2, Slc25a36, Sema4g, F5, Arel1, Cdc42bpa, Thsd7a, Nup155, Tmem176b, Tle3, Klhdc8a, Cdnf, Aco1, Ccdc93, Atxn10, Rsf1, Csnk1g1, Mri1,
Dcp2, Rnf181, Lclat1, Myl9, Gnaq, Enc1, Dync1i2, Wipf1, Nt5c2, Ap1s2, Pxn, Notch2, Tnks, Camk2g, Lmtk2, Ppp1r15b, Add1, Helz2, Camk2d, Marchf6, Wtap, Klf3, Etf1, Mob4, Tent4b,
Dock11, Xk, Snai1, Emb, Rbm39, Aebp1, Timp3, Cep44, Asl, Rbm12, Hacd3, Piezo1, Radx, C1galt1, Nol4l, Nup58, Zbtb33, Myo1f, Ppp4r3a, Mmab, Sptlc1, Nln, Gpm6b, Chd7, Fads3,
Mthfr, Acvr2a, Cst3, Abhd17b, Eif2b2, Chd2, St3gal5, Ripor1, Ube2j1, Tmcc3, Hdac2, Plcb1, Crebl2, Nup153, Bptf, Abcb11, Popdc1, Lzic, Csad, Kptn, Snx13, Neb, Larp4, Cldnd1, Rmnd5a,
Dhx15, Pdia4, Lrrc8d, Pds5a, Mtfr1, Sgk3, Setd1a, Prr14l, Sqstm1, C8a, Ndufs7, Srsf4, Cep170b, Csnk1d, Clec16a, Gtf3c2, Zfp994, Atxn2l, Vps26a, Zeb1, Tet3, Nudt3, Selenot, Arl6, Kdm4c,
St8sia4, Mrm1, F11r, Pak1ip1, Selenoi, Herc1, Atp2a2, Ylpm1, Scml4, Phkb, Pgap1, Hycc2, Rlim, Puf60, Zfp623, Ldlrap1, Tmt1b, Ppp1r8, Zfp637, Rtn4rl1, Pam, Crkl, Adar, Fsd2, Dbn1,
Tmem170b, Ankrd11, Calu, Snrnp70, Smad4, Plin2, Etaa1, Nid2, Gemin7, Epn2, Sack1h, Polrmt, Idh1, Angptl2, Prkar2a, Gpm6a, Parp4, Zfp322a, Ly6a, Prpf38b, Fermt2, Slc10a7, Mtr, Bcar1, Golga2,
Iars1, Uri1, Ppfibp2, Chrna1, Snx1, Sar1b, Ift81, Sdc4, Gfra1, Ndrg1, Gja1, Il10rb, Slc30a4, Col3a1, E130308A19Rik, Slc35a4, AU040320, Cers2, Fndc3a, Rilp, Lamb2, Erp44, Mprip, Mrps10, Ralgapb,
Cabin1, Foxc1, Creb3l2, Epb41l2, Slf2, Acads, Eprs1, Ccdc28a, Aqp5, Mef2a, Luc7l, Csk, Polr2d, Tsc22d2, Raph1, Ark2c, Nemp1, Cpsf6, Cdc34, Psap, Abr, Ralgapa1, Peli2, Pcid2, Gabpb2,
Ino80, Abca5, Zscan12, Crebrf, Usb1, Stxbp4, Ciart, Tgfbr1, C1ra, Fam107b, Tasl, Vcan, Pck1, Strip2, Zfp597, C1s1, Rap1b, Cert1, Otud1, Shox2, Atrn, Wsb1, Zbtb8a, Mapk8ip3, Mob1b,
Supt7l, Ski, Pgrmc1, Slc30a9, Plagl1, Pag1, Arid2, Thrsp, Usp28, Mrc1, Plxnc1, Agxt2, Cog4, Cdkn1a, Slc44a1, Srp72, Stap2, Kdm5a, Ccn2, Rapgef4, Abhd10, Zscan29, Wls, Eif1ax, Prpf40a,
Ppp2r2d, Myadm, Srpk1, Ccn4, Osbpl3, Dcaf11, Hey2, Dhcr24, Zftraf1, Zfp746, Pstpip2, Dzip3, Tsfm, Rbms2, Tubgcp6, Fuca2, Sema4d, Elk3, Nrap, Fahd1, Pdcd11, Rab1a, Dnajc14, Noa1, Sun2,
Slc38a6, Agap1, Mttp, Mbip, Trpc1, Cobll1, Atr, Atf7ip, Slc4a3, Ehbp1l1, Ankfy1, C330018D20Rik, Ppp2r5a, Slc25a51, Commd7, Mtdh, Tecr, Wapl, Smg7, Zbtb34, Tusc2, Tacc1, Irx3, Psma2, Atxn2,
Rbm25, Rab4a, Atf1, Brd1, Tbl2, Kyat1, Pabpc1, Vps37c, Cul2, Atp6v0b, Cystm1, Ces1f, Prelp, Klf13, P2ry4, Txndc15, Lrrc40, Klf15, Foxj3, Tpst2, Smad7, Supt6, Cox15, Upf2, Rab3il1,
Alcam, Sbf2, Pfkl, Gm21970, Hnrnpa0, Ric1, Emc1, Scd1, Fndc3b, Klhdc10, Igfbp5, Clpp, Osbp, Mief2, Cope, Shld2, Furin, Kdsr, Arl6ip1, Serinc3, Cd99l2, Scyl1, B3gnt2, Maco1, Zfp871,
Fam135a, Nat8f2, Proz, Tsc2, Nudt4, Nop53, Eps15l1, Arglu1, Gxylt1, Tmem9b, Kmt5b, Gpr161, Gnl3, Zhx1, Smox, Slc71a2, Numb, Erbin, Cpt2, Gabarapl1, Sec62, Plin4, Bicdl1, Adnp, Chn2,
Rnf217, Ankrd27, Tmem87b, Zfhx4, Atp2b1, Hmgcs2, Pde6d, Tgfbr3, Nphp1, Cenpq, Celf2, Ap3s2, Agfg2, Il2ra, Zfp654, Sparcl1, Sh3rf2, Adamts10, Ypel3, Rbm15, Retreg1, Klhl2, Nox4, Rap1gds1, Abi2,
Igbp1, Bckdk, Csgalnact2, Slc38a2, Dtx4, Adgra2, Ccar2, Klhl9, Katnal1, Gpr85, Sacm1l, Ptgs1, Pum1, Gpr155, Efcab14, Uprt, Eif4e, Rtf1, Ubr4, Tpm4, Fzd3, C1d, Nucks1, Usp34, Pcyt1a,
Sik3, Dnal1, Tmem123, Hspg2, Cnbp, Stambp, Trnt1, Stk24, Coro1b, Lrp4, Ppard, Galnt1, Bcl6, Lonp1, Pde3a, Med15, Aldoa, Dnm2, Gfra4, Dgcr2, Zbtb7b, Tmem260, Tiprl, Lrch2, Adissp,
Gramd1b, Ptgfrn, Eif4a3, Lama5, Ghitm, Pxdn, Pclo, Glcci1, Slc6a8, Mylpf, Zdhhc9, Camsap3, Epas1, Fpgt, Zfp60, S2bpcox16, Ssx2ip, Tmem68, Rab8b, Rdh16f2, Zfr, Aadac, Ifih1, Josd2, Mob2,
Mtcl1, Ifnar2, Far1, Chl1, Hspa4, Ergic3, Pakap, Traf3, Pou2f2, Plscr3, Bdnf, Vav3, Adh1, Arhgap25, Slc37a3, Pigq, Vangl2, Inpp4a, Gosr2, Ptch1, Spag9, Prkg1, Prkacb, Ephx1, Pspc1,
Tdo2, Afg3l2, Ston2, Zc3h11a, Dr1, Nmral1, Cyc1, Sel1l, Fundc2, Trmt10c, Alad, Ddx54, Ache, Igf1, Prickle2, Ficd, Ryr2, Actg2, Pou2f1, Ankrd13a, Zhx3, Spg7, Ahr, Shmt2, Rdx,
Asb8, Tulp4, Kcmf1, Rbsn, Cyp8b1, Zfand5, St13, Ltn1, Cipc, Tmem121b, Trmt5, Ago3, Ccna2, Obsl1, Adam22, Mydgf, Ndufa7, Ivns1abp, Slc4a7, Tango2, Zbtb40, Polr2b, Dpp8, Slc7a11, Huwe1,
Ccar1, Nelfcd, Tmed5, Wwc2, Etv3, Siglec1, Slco3a1, Lamp2, Smim15, Eny2, Fubp1, Lims1, Tmeff1, Rnh1, Adam17, Prrt2, Eml1, Ube2e3, Lmo4, Mob3a, Elf2, Minpp1, Kif5b, Hsd17b7, Wars1,
Usp19, Slc16a6, Cebpz, Adh5, Eif2ak1, Polg, Tet2, Pitrm1, Trappc11, Uhrf2, Crtc1, Msl2, E2f5, Xtbd1, Nedd4l, Tmx3, Tgfa, Tmem43, Khsrp, Ubn1, Rgs4, Birc6, Ptpn23, Pcyt1b, Ednra,
Qtrt2, Slc39a10, Thumpd3, Dtwd2, Rreb1, Agpat1, Smim19, Acad8, Zfp758, Akirin1, Cnksr1, Nadk2, Casq1, Pigh, B4galt6, Spred1, Pa2g4, Emilin1, Usp16, Cacna1a, Epdr1, Rela, Slc25a13, Orc5, Sun1,
Fign, Sh3bgrl, Sh3pxd2b, Slc38a4, Pigyl, Sdhc, Dlg5, Spry2, Slc39a13, Map3k4, mt-Nd5, Mgat4b, Kras, Usp42, Septin2, Zfp58, Alpk2, Ufl1, Foxj2, Gtpbp3, Appbp2, Rab7, Tram1, Apaf1, Rgs3,
Ids, Sidt2, Wdr70, Vps13d, Dstyk, Srp14, Pex13, Marchf7, Evl, Nabp1, Hinfp, Pnisr, Lpxn, Wsb2, Zfp68, Ints6, Reep5, Hspb1, Ice1, Elp3, Rp2, Atp5f1b, Tsc22d1, Mtrf1l, Gpr107,
Sfxn1, Isoc2a, Zfp959, Cnnm2, Tpra1, Ttll7, Pcnx3, Mtx1, Wwp1, Pkhd1, Smc6, Tgfb1, Sirt2, Zfp595, Ahdc1, Dhx35, Sec31a, Zfp202, Adprm, Acadl, Yif1a, Vps54, Hk2, Clk3, Dcaf8,
Septin11, Aldoc, Fntb, Rnf44, Slc5a6, Ndufv1, Ptpn7, Zfp942, Cep192, Oasl1, Tkt, Saraf, Cox4i1, Map3k20, Txnip, Fkrp, Vipas39, Sorbs2, Fbrs, Top3a, Abce1, Wdr35, Ebf1, Gad1, Msrb3,
Ubqln2, Sspn, Cadm4, Map7d1, Tbrg4, Txndc11, Ppara, Phlpp1, Cacna1s, Zc3hav1l, Pld2, Ddx6, Mpdz, Rpl7l1, Ranbp6, Bhlhe40, Cep68, Pbrm1, Atp5mf, Abhd18, Tek, Bag5, Ptov1, Wdr74, Pvr,
Gm20425, Trip11, Cysltr1, Mccc2, Dctn4, Eri3, Mapt, Mpst, Zfp710, Cdc73, Sars1, Ppp6c, Alox5ap, Ywhae, Mat1a, Fbxo30, Glyctk, Ext1, Ipo5, Safb, Mars1, Nploc4, Ube2q1, Naga, Mfsd12,
Bdp1, Enpp4, Sel1l3, Chd3, Ptpn6, Dgat1, Mnt, Brip1, Tmem38a, Tmem147, Neo1, Ube2g2, Ces1e, Tmc7, Hnrnpul2, Trp53bp2, Eya3, Inppl1, Gan, Wdr20, Thumpd1, Pogz, Ldb3, Tmem50b, Rb1cc1,
Ppfibp1, Wwtr1, Acsm3, Uimc1, Gorasp2, Exoc8, Anapc11, Zmym4, Cds2, Prkag2, Slc72a1, Zfp40, Dop1a, Hid1, Golm2, Gtf2e1, Nup88, Fam13b, Aup1, Igfbp1, Armcx1, Cggbp1, Arl5b, Adk, Stat2,
Ppa2, Hand2, Egln3, Eif4h, Dcxr, Cep76, Man2b1, Soat1, Txlnb, Ddr2, Ube2b, Nampt, Ina, Coq7, Prps2, Smc4, Baz1b, Dcaf10, Serac1, Ecpas, Cfhr2, Tsc1, Irs2, Sema6c, Kdm5b,
Snta1, Spacdr, Exoc6b, Zbtb20, Lmo7, Atp6v1e1, Gch1, Psma1, Akr1a1, Nhlrc2, Srsf10, Fnbp4, Pnkp, Ccdc88c, Bag3, Larp7, Tubb5, Zc3h7a, Cdk17, Exoc2, Atxn7l1, Fem1c, Adat1, Olfml2b, Rtn4,
Adipor1, Adamts6, Gzf1, Ddx20, Grk6, Zfp622, Ncoa6, Ccz1, Tmem65, Psme3, Ddb1, Inpp5k, Aff4, G3bp2, Lpgat1, Naf1, Setd7, Eif2b3, Dag1, Rfx7, Rhob, Fem1b, Sulf2, Sp1, Plaat3,
Fig4, Ciz1, Mex3b, Celf1, Rgs12, Kat2b, Oxsm, Zdhhc13, Pde2a, Ca13, Cacna2d1, Dcun1d1, Decr1, Srebf1, Slc8a1, Bckdha, Dmxl1, Cd63, Htra2, Esyt2, Dysf, Ctnnal1, Ndufaf6, Jade1, Trim37,
Rap1gap2, Ptprk, Cnot9, Inpp4b, Patl1, Fah, Stau1, Zfp385a, Aplp2, Dnpep, Nol6, Neurl3, Ddx3y, Mpeg1, Arhgef7, Rock1, Polr1b, Ptp4a3, Rdh11, Zbtb7c, F2rl2, Slc35e2, Eif4enif1, Ncbp3, Ankrd23,
Ccnt1, Zfp386, Lrrc58, Mrps18b, Dmxl2, Pgap2, Slc25a37, Snx27, Chuk, Lman2l, Marchf8, Yeats2, Tpd52l2, Anapc4, 2310022A10Rik, Kcnj10, Etnk1, Scn4a, Zfp943, Rab39b, Plxnb1, Mmp19, Slc7a1, Calm1, Ahcyl1,
Mospd2, Arl10, Parm1, Pzp2, Rnf169, Stk4, Wdr45b, Rbm4, Dglucy, Gadd45gip1, Lrrc2, Sfpq, Tab3, Lgmn, Tmem94, Ttr, Snap23, Wipi1, Mff, Asb15, Bicd2, Crtc3, Atxn1l, Lcat, Ctnnb1,
Slc27a4, Ppp2cb, Mapre1, Akirin2, Psme4, Dnase1l3, Trim72, Mettl16, Fam114a1, Zkscan17, Usp13, Mbnl1, Akt3, Exosc10, Cisd2, Ptpn12, Ogdhl, Atp5pb, Psmc6, Tpm3, Plec, Acadm, Zmynd11, Obscn, Ptpn9,
Tmem131l, Adgrg6, Hace1, Mterf3, Kcna2, Tspan3, Tm9sf3, Spata2l, Abcc5, Vldlr, Dda1, Rnf111, Socs4, Zfp617, Ptp4a2, Dgkz, Serinc5, Itga5, Iqschfp, Syvn1, Sult1a1, Ints11, Bach1, Kcnj2, Upf3b,
Dhdh, Qars1, Naa12, Tmem192, Arhgef17, Npnt, Cdc16, Usp54, Psmb1, Slc10a5, Rad50, Abl2, Lig3, Mfn2, Acaca, Sh2b3, Mrps2, Med13, Mdm4, Ces1b, Nfatc3, Dnajc3, Polr1d, Pld3, Impdh1,
Ccdc134, Chordc1, Api5, Ptpra, Wbp11, Rab1b, Tbc1d10b, Dnajb1, Gulo, Tmem164, Tcirg1, Spata2, Sema3d, Srxn1, Nipsnap3b, Camsap1, Cadm3, Zer1, Synpo2, Stbd1, Zfp820, Hc, Ndrg2, Baz2b, Gm49356,
Garre1, Timm44, Galt, Sft2d2, Phactr4, Kctd6, Zyg11b, Myof, Aifm2, Crebzf, Tmtc1, Cecr2, Med13l, Nktr, Zfp141, Irf2bpl, Nuf2, Tgfb3, Atp1a1, Derl2, Rad17, Srp19, Gabbr1, Mcmbp, Plekha5,
Ric8a, Mtss1, Dbt, Pcmt1, Tmcc1, Rbm20, Kpna1, Rabl6, Snapc5, Pon2, Itprid2, Dlat, Cps1, Itgb1, Ankrd6, Kpna4, Gripap1, Abcd3, Gpat4, Mug1, Kbtbd4, Ednrb, Cyp51, Col1a1, Pml,
Parva, Ampd3, Ppm1k, Psd3, Ier5, Rsrp1, Atf6b, Ephb3, Akap9, Hnrnpu, Mphosph8, Luc7l3, Hemk2, Proser1, Dusp1, Kif18b, Rasal2, Ttc1, Slc6a6, Pitpnc1, Arl8a, Vps13c, Rplp2, Hrc, Serf2,
Socs6, Scarb2, Abhd17c, Phlda3, Golga3, Nfu1, Upp2, Elovl1, Acsl6, Jph1, Ptgr2, Mfsd11, Ppp1r12b, Poldip2, Fmo1, Cd36, Flrt2, Cdk12, Plaa, Retreg3, Trim26, Taldo1, Tbc1d13, Osgep, Mideas,
Adam1a, Tollip, Kif1b, Stard3nl, Tada2a, Arhgap11a, Ackr1, Extl3, Pelp1, Syk, Tgoln1, Cebpb, Kcnn3, Znrd2, Luzp2, Pias1, Ap5z1, Cnot2, Taco1, Ubash3b, Cep170, Pbx2, Camta1, Rab28, Ulk2,
Lcp2, Lnx2, Dsg2, Ccdc80, Mt2, Des, Hspa12a, Setd2, Adamtsl4, Htt, Ubn2, Ube2n, Clcn5, Pold3, Clcf1, Lrrfip2, Id3, Glce, Cdh5, Papola, Gclc, Tlk2, Rnf227, Cpsf7, Top2a,
Gm10521, Akap10, Rps6kb1, Rbbp6, Ampd2, Sync, Rab3gap2, Kif3a, Vps16, Col8a1, Map2k2, Shoc2, Sec24c, Nrxn1, Akap7, Rassf4, Ckap5, Agpat5, Bri3bp, Ube2i, Larp4b, Fhip2a, Zfp260, Snx17, Slc5a3,
Pm20d2, Nkiras1, Wdfy4, Syt1, Slc17a5, Kifap3, Tmem33, Itga4, Atp13a3, Acss2, Gm49368, Slc66a2, Snx5, Usp46, Crem, Atp6v1b2, Gpatch3, Zyx, Hnrnpdl, Hectd3, Srsf2, Ikzf1, Ago1, Gls, Tbl1x,
Kantr, Adgrl1, Gak, Ube3b, Chrnd, Ift172, Zwint, Lrpprc, Erlec1, Pcsk9, Lman2, Riok2, Six1, Akt1, Pon1, Ddx5, Zfp318, Csnk2a2, Ireb2, Frmd4b, Arpp21, Syp, Hagh, Ube2d3, Adgra3,
Bcl10, Mlh3, Ceacam1, Ggnbp2, Gpam, Degs1, Sepsecs, Maoa, Aif1l, Brap, Akap11, Elovl2, Ces2a, Cpeb3, Rffl, Clip1, Mkln1, Fkbp5, Eif4b, Setx, Aqp11, Prkab2, Dpy19l4, Pmaip1, Fhip1b,
Ash1l, Cluh, Dram1, Nfatc1, Dek, Dpm1, Mob1a, Nfkbid, Pik3cb, Snu13, Flad1, Slc25a46, Ssrp1, Stard8, Chsy1, Slbp, Lratd2, Prune1, Nr3c1, Ip6k3, Abcg2, Rrp15, Gm49394, Hivep1, Stab1,
Pura, Spg11, Lcp1, Abi1, Ipo11, Relch, Pcdh19, Sec61a1, Smim12, Kpna3, Plpp3, Ldhd, Gm20716, Mrpl28, Mapk8, Sorbs1, Mau2, Mid1ip1, Plin3, Ndrg3, Mrps30, Slc25a25, Phip, Bap1, Pdgfa,
Hnrnph2, Tiparp, Stt3b, Mrpl34, 4930523C07Rik, Hjv, Phf14, Mon1b, Il6st, Fyco1, Plekhm2, Slc23a2, Myo9a, Cep85, Ttll4, Itga7, Agps, Supt16, Mpi, Oxa1l, Sf3b1, Tln2, Hsd17b10, Dcun1d4, Zfp606,
Atp11b, Esd, Socs5, Yaf2, Uqcrh, Zfp319, Adam19, Tcf12, Scg5, Srr, Gse1, Fto, Fam168a, Plpp2, Cic, Stimate, Akap1, Taf4, Tomm70a, Fam168b, Atp5po, Cped1, Snx6, Ctns, Chgb,
Stk35, Pitpnm1, Vps13a, Actr2, Stag2, Mfap3l, Brwd1, Nlrp10, Anxa11, Naca, Cygb, Nes, Wdr1, Igf1r, Ppp1r11, Rnf139, Fbxo46, Sos2, Rab22a, Pdia6, Slc49a4, Zbtb37, Lrig2, Rab7b, Gc,
Mark1, Zfp867, Trim25, Prpsap1, Slco5a1, Trappc3, Hapstr1, Mov10l1, Pole4, Tob1, Zfp750, Cops7a, Pdlim5, Zfp638, Rac1, Rrs1, Myo10, Scaf1, Epm2aip1, Ncoa1, Cacna1c, Eef1e1, Twf2, Echdc1, Adgrg1,
Pum2, Nr1d2, Wdr3, Myod1, Actn4, Cttn, Phldb1, Slc38a9, Pigm, Inpp5d, Clic4, Kctd12, Mdm2, Hnrnph3, Prg4, Dusp10, Foxp1, Nucleolin, Nrp2, Diaph1, Zdhhc3, Eif1, Spns1, Psma3, Wdfy3,
Pcgf3, Tmf1, Flna, Dhrs3, Ugt2a3, Serpinf2, Nlk, Ncoa5, Tmem263, Arhgap1, Ets1, Etfrf1, Ppp1r13b, Madd, Camk1d, Krt14, Arsb, Actb, Ech1, Mbtd1, Srebf2, Ssh1, Brd10, Bcor, Cyp1b1,
Galk2, Hbs1l, Arhgap19, Ethe1, Ap1m1, Setd1b, Tbc1d14, Cobl, Trpc4ap, Plvap, Csnk2a1, Stk40, Gipc1, Ppa1, Ces1d, Prkag1, Eif2b1, Atp6v0a1, Pdxk, Nisch, Hoxa5, Ifi47, Mki67, Dync1h1, Tax1bp1,
Faah, Tef, Gprc5b, Cct3, Traf4, Slc36a1, Zfp335, Samd4, Scamp1, Plpbp, Ptpn14, Eaf1, Wasf2, Cblb, Ube2r2, Pla2g12a, Tgfb2, Cd180, Dnajc2, Gapvd1, Ldlr, Pdss2, Hk1, Phf12, Fitm2,
Mier3, Sema4c, Gopc, Kctd20, Shc1, Adcy5, Desi2, Arhgef19, Dicer1, Slc20a1, Zfp787, Smad5, Ctnnd1, Nipbl, Polr1a, Ccnt2, Frrs1, Plcb4, Lrpap1, Clmn, Abcc2, Hsd17b12, Cpq, Ldlrad3, Fam98a,
Zbtb47, Tgfbi, Svil, Snca, Khk, Tapbp, Apeh, Slc38a12, Unk, Ctbp1, Tmed1, Slfn14, Mrpl32, Terf2ip, Usp7, Otud5, Rhot1, 2510009E07Rik, Rnf114, Pcbd1, Ptk2, Nckap1, Zfp281, Wdr7, Foxk2,
Lif, Tfg, Map1b, Usp49, Igfbp3, Clybl, Dhx36, Pdgfrb, Tpp2, Ptpn11, Apobr, Blvra, Bkgd, S1pr2, Erc1, Kat5, Fbxo32, Mtf1, Tuba1b, Nub1, Dnaja1, Zmiz2, Dnmt3a, Kdm3b, Maged1,
Eif4g3, Morc2a, Pacsin2, Usp4, Pax7, Zfp449, Jmjd1c, Mccc1, Trib1, Fnip2, Ostf1, Carhsp1, Mknk2, Mid2, Ppid, Ifngr1, Sdc2, Malsu1, Pik3r2, Copg1, Btaf1, Cdc14a, Zfp219, Lonrf1, Zbed3,
Cdh11, Hspa5, Mark4, Mecp2, Cmbl, Sf1, Map4k4, Slc39a6, Iars2, Crot, Pitpnm2, Cand1, Cmtm6, Ankrd10, Cyfip1, Eif4g1, Iws1, Uhmk1, Stx16, Plod2, Cog5, Dhx16, Clu, Rrbp1, Dld,
Smarcd2, Dnajc8, Paip2, Gstm2, Gdf11, Sox9, Slc33a2, Zfand3, Cdca4, Nrdc, Tmx4, Hmgb1, Usp24, Zfta, Mlip, Bbx, Il17rd, Pip4k2b, Epsti1, Ilf3, Jcad, Tmem143, Tmbim1, Dsc2, Trim13,
Hivep3, Nkap, Tnfrsf1a, Gpr137b, Cux1, Zbtb5, Nsd3, Pde4dip, Elmod3, Acox1, Grpel1, Setd5, Tmem268, Ptdss1, Sirt1, Cyb5b, Nfkbiz, En1, Helz, Rusc2, Nsdhl, Ilk, Fam234a, Snx8, Eif3j1,
Prrc1, Ccng2, Slc10a1, Map2k7, Arl2bp, Plxnd1, Trp53inp1, Nrip1, Tbc1d20, Trim55, Calcoco1, Rbm47, Zbtb7a, Srd5a1, Senp1, Pik3ip1, Prpf6, Pemt, Map3k14, Dazap1, Arl14ep, Lats2, Gm49405, Kctd9, Plekhh1,
Ddi2, Pik3r3, Spen, Mrpl36, Nol3, Nptn, Zfp703, Myo5a, Tzmp1, Nav1, Prkar1a, Tmem186, Ftsj3, Rimoc1, Atp5mc3, Nip7, Nfe2l1, Fth1, Tpcn1, Myo6, Dnaja4, Zfp729a, Cebpa, Dnajc5, Plcxd2,
Spopl, Trim35, Ripk2, Rpp21, Skil, Pcdhac2, Ugdh, Ankzf1, Nbr1, Alg2, Sowahc, Cybb, Tpd52, Zfp438, Plekhb2, Usp33, Ndufb10, Map3k10, Slc35a3, Gars1, Resf1, Ndufa8, Tcf7l2, Tuba4a, Cyp26b1,
Polr2a, Rrp1, Mfn1, Zfp106, Kbtbd2, Ubxn4, Atp5pf, Kmt2a, 6030458C11Rik, Atg3, Ttc17, Rfc1, Casz1, Sfrp2, Igdcc4, Nsd1, Lamb1, Cdh2, Ddost, Wipf2, Zfp706, Lrp6, Exoc4, Phb2, Efna1,
Paip1, Pkdcc, Picalm, Lipa, Glis2, Pals2, Fam234b, Mtmr6, Cap2, Ppp1r37, Prmt1, Ccdc82, Psmc3, Ciapin1, Orc4, Rrm1, Arhgap18, Tns2, Klhl31, Rptor, Ppp2r2a, Uty, Sharpin, Pds5b, Sesn3,
Pafah1b2, Zfp644, Rps6, Smarca4, Slc25a45, Tasl2, Abhd4, Epb41, Pias2, Tbc1d1, Atf2, Fam149b, Golt1b, Dennd1b, Dyrk2, Kif1c, Cct7, Zfp568, R3hdm1, Cfl2, Cnih1, Usp38, Cand2, Ttc36, Rbbp4,
Apbb2, Adgrl3, Cenpb, Nsf, Dio2, Cdk1, Mrps31, Rangap1, Camk2a, Rbm24, Mib1, Serp1, Rnf149, Dsp, Bmp1, Hnrnpa1, Hmgcr, Wipf3, Pbx3, Sptlc2, Cd200, Gm42957, Pdpk1, Coq4, Zfp72,
Nob1, Lrp8, Peak1, P3h4, Chst14, Dapk1, Tapt1, Ube2k, Eno1, Ndst1, Ptar1, Cdpf1, P4hb, Brwd3, Stk3, Trim11, Nap1l5, Pwwp2a, Col12a1, Tardbp, Eef1b2, Ppp2r1a, Cyp4f15, Fkbp1a, Tfpi2,
Cspg4, Vps50, Chmp3, Impdh2, Tmtc2, Ergic1, Nrf1, Ccdc8, Ehd3, Rapgef2, Mdn1, Fgl2, Ythdf3, Acaa2, Aqr, Angptl3, Hal, Snx18, Smc2, Ccni, Gla, Pnpla8, Trim56, Timeless, Tspan14,
Ttn, Alas1, Pomgnt2, Ntn4, Bag6, Psip1, Tbck, Zeb2, Ndufb9, Cnppd1, Pcf11, Susd6, Ankrd49, Paqr8, Pafah1b1, A630089N07Rik, Vopp1, Mtmr4, Prlr, Paqr9, AW554918, Sipa1l1, Skp1, Kti12, Cav2,
Lamc1, B4galt1, Dlgap1, Wfs1, Nrp1, Heg1, Ppp1cb, Mthfd2, Pdia3, Ano8, Snrpb2, Acvr2b, Cltc, Asf1b, Tfrc, Flii, Rgs16, Cacfd1, Acsl1, Stx17, Ctsh, Anxa5, Pdcd6, Crcp, Zfp738,
Ltbp3, Irs1, Selenof, Zbtb11, Rgs19, Edem3, Ubqln1, BC031181, Rpl3, Shisa4, Purb, Lars1, Slc39a1, Eif3l, Arf2, Gng12, Hcfc1, Braf, Rbm18, Atp2b4, Abhd13, Osbpl11, Creld2, Tfdp2, Capns1,
Por, Slc12a5, Cyb5r3, Il11ra1, Dmpk, Cavin2, Tmem214, Bmpr2, Mthfd1, AW209491, Igsf3, Flot2, Slc25a30, Pdp1, Ralgps1, Mrpl27, Tcta, Cmtm3, Arfgef2, Tmem161a, Gin1, Suox, Abl1, Ppm1f, Fam3c,
Hnrnph1, Ppfia1, Egln2, Tango6, Sgk1, Tcf20, Mlxip, Klhl42, Osbpl7, Mtus1, Pcdhb19, Gnas, Inhba, Nckap1l, Gfm2, Foxo3, Utp20, Apof, Ddx17, Atxn7l3, P4ha2, Atp7a, Klf5, Emsy, Man2c1,
Tmem59, Fkbp14, Klf6, Ghr, Psat1, Ddit4, Sec14l1, Myh10, Pign, Kcnip2, Nup98, Cnr1, Slc7a6, Slc9a9, Polr2m, Kif5c, Ndnf, Vps37a, Cdc42, Prpf8, Fastkd1, Nsun2, Gpx3, Mst1, Wdr81,
Eloc, Skida1, Ankrd40, Man2a1, Clint1, Psmb8, Cetn3, Nos2, Ell2, Dnajc30, Ulk1, Fktn, Champ1, Srrm2, Galc, Srpra, Anapc5, Mgat4a, Shtn1, Ckm, Rxylt1, Mylip, Cdk5r1, Ide, Acer3,
Rnf24, Uba2, Aagab, Irag2, Sgtb, Rbm14, Arhgap20, Plppr4, Epb41l5, Safb2, Crbn, Uba3, Tm2d3, Rplp0, Zfyve26, Ranbp9, Anpep, Adcy7, Pnpla2, Sgms2, Slc1a2, Tshz1, Tmem167, Filip1l, Terf2,
Uqcrfs1, Plxna1, Prep, Ptpn4, Cdc27, Ubac2, Mpnd, Gm21969, Slc15a5, Sacs, Gpatch2, Hspa12b, B3galnt2, Lgals9, Klhdc2, Alg10, Ddx47, G6pc1, Pak2, Rragc, Cul4b, Capza2, Hdlbp, Ascc2, Socs7,
Gpcpd1, Paxbp1, Tram2, Itgb1bp2, Hif1an, Lgals1, Mast4, Arrdc1, Abca6, Qdpr, Tmem115, Grsf1, Bcl2l2, Mogs, Hs2st1, Rab5a, Sdha, Rassf5, Usp15, Ptn

Targets supported by HITS-CLIP, qCLASH (24):
Secisbp2l, Snw1, Mrpl3, Kat6a, Senp6, Vps39, Abraxas2, Asxl2, Rbms1, Epc1, Ptprc, Bmf, Bcl2l11, Gtf2f1, Atl2, Ddx3x, Kmt2d, Lnpep, Zbtb39, Baz2a, Tnks2, Gys1, Bpnt2, Rchy1

Targets supported by Other (1):
Kit

Targets supported by qCLASH (13):
Trmt2a, Mrpl51, Eif2s3x, Abi3, Vav1, Alg11, Poc5, Tfam, Zmynd8, Tigar, Tonsl, Spryd3, Tcof1
